Organism: Bos taurus
Source: Gene Ontology annotations
Aspect: cellular component
Evidence codes: IEA electronic annotation; ISS sequence or structural similarity

Genes annotated directly (2):
- DPH1 (diphthamide biosynthesis 1): part of, IEA; ISS
- DPH2 (diphthamide biosynthesis 2): part of, IEA; ISS

GO term: 2-(3-amino-3-carboxypropyl)histidine synthase complex
A protein complex capable of catalysing the transfer of the 3-amino-3-carboxypropyl group from S-adenosyl-L-methionine (SAM) to the histidine residue of translation elongation factor 2 (EF2), which is the first step in the biosynthesis of diphthamide. The complex is a Dph2 homodimer in archaea and a Dph1-Dph2 heterodimer in eukaryotes.
Identifier: GO:0120513
Synonyms: Dph1-Dph2 complex
Parent terms: is a transferase complex
